Pathway: Congenital Bile Acid Synthesis Defect Type III
Species: Mus musculus
Database: PathWhiz, Enrichment Map gene sets
Identifier: PW000193
Note: members projected from human orthologs

Genes (17):
Hsd3b7, Cyp7b1, Cyp7a1, Cyp46a1, Cyp27a1, Cyp8b1, Acox2, Amacr, Slc27a5, Scp2, Hsd17b4, Akr1c6, Ch25h, Baat, Lipa, Akr1d1, Cyp39a1
